Structure: Dpppa
Species: Caenorhabditis elegans
Database: Alliance of Genome Resources curated wild-type expression
Description: embryonic cell
Identifier: WBbt:0006482
Parent terms: is a embryonic cell

Genes expressed here (2):
- fkh-2 (Forkhead box protein fkh-2): (Nematoda Life Stage, in situ reporter) PMID:11044397
- pes-1 (Forkhead box protein pes-1): (Nematoda Life Stage, in situ reporter) PMID:8162851
